Organism: Danio rerio
Source: FishEnrichr library GO Biological Process 2018
Set type: genes annotated to a Gene Ontology biological process

Genes (39):
myh9b lcp1 baiap2l2a rhoca espnlb rnd1b add1 espnla baiap2l1a rflna baiap2l2b rhoaa rnd3b fscn1b rhoab baiap2a add3a pls3 aif1l fscn2a rnd2 myh10 fscn2b rnd3a rhof
baiap2l1b rnd1a pls1 add2 zgc:158689 rhoac clmnb ppp1r12a rflnb add3b fscn1a rhocb baiap2b espn

Gene set: actin filament bundle organization (GO:0061572)
